GO term: intracellular calcium ion homeostasis
Species: Candida albicans SC5314
Database: Gene Ontology annotations
Description: A homeostatic process involved in the maintenance of a steady state level of calcium ions within a cell.
Identifier: GO:0006874
Synonyms: cellular calcium ion homeostasis
Parent terms: is a intracellular monoatomic cation homeostasis; is a calcium ion homeostasis
Child terms with annotated genes: Golgi calcium ion homeostasis (2); endoplasmic reticulum calcium ion homeostasis (1)
Aspect: biological process
Evidence codes: IBA biological aspect of ancestor; IGI genetic interaction; IMP mutant phenotype

Genes annotated directly (4):
- CNB1 (calcineurin regulatory subunit B): acts upstream of or within, IMP PMID:16113294
- PMC1 (calcium-transporting ATPase): acts upstream of or within, IMP PMID:12753189 | involved in, IBA
- SPF1 (ion-transporting P-type ATPase): acts upstream of or within, IMP PMID:22745267 | involved in, IBA
- YVC1 (Yvc1p): acts upstream of or within, IMP PMID:24368068; IGI with CGD:CAL0000193366 PMID:34917046

Genes annotated directly: involved in, IBA (8):
CAALFM_C113490CA CAALFM_C202490CA CAALFM_CR03730CA CAALFM_CR10800CA ENA2 ENA21 PMR1 VCX1

Further genes annotated to more specific terms (2):
GDT1 CAALFM_C207010WA
